# TG(18:2(9Z,12Z)/22:5(4Z,7Z,10Z,13Z,16Z)/22:5(4Z,7Z,10Z,13Z,16Z))

Organism: Homo sapiens
Source: Harmonizome dataset HMDB Metabolites of Enzymes
Set type: metabolite
Association: protein-metabolite associations by manual literature curation
Measurement: association by literature curation

Genes (34):
- CPT2 (carnitine palmitoyltransferase 2)
- MOGAT3 (monoacylglycerol O-acyltransferase 3)
- CETP (cholesteryl ester transfer protein)
- P4HB (prolyl 4-hydroxylase subunit beta)
- CPT1B (carnitine palmitoyltransferase 1B)
- PLB1 (phospholipase B1)
- PNPLA4 (patatin like domain 4, phospholipase and triacylglycerol lipase)
- CES1 (carboxylesterase 1)
- SLC27A1 (solute carrier family 27 member 1)
- MOGAT2 (monoacylglycerol O-acyltransferase 2)
- PNLIPRP1 (pancreatic lipase related protein 1)
- APOE (apolipoprotein E)
- MOGAT1 (monoacylglycerol O-acyltransferase 1)
- LPL (lipoprotein lipase)
- CD36 (CD36 molecule (CD36 blood group))
- DGAT2 (diacylglycerol O-acyltransferase 2)
- CPT1A (carnitine palmitoyltransferase 1A)
- APOB (apolipoprotein B)
- LIPA (lipase A, lysosomal acid type)
- DGAT1 (diacylglycerol O-acyltransferase 1)
- LIPG (lipase G, endothelial type)
- MGLL (monoglyceride lipase)
- PNLIP (pancreatic lipase)
- PNLIPRP2 (pancreatic lipase related protein 2 (gene/pseudogene))
- PNPLA3 (patatin like domain 3, 1-acylglycerol-3-phosphate O-acyltransferase)
- APOA5 (apolipoprotein A5)
- LIPE (lipase E, hormone sensitive type)
- APOA4 (apolipoprotein A4)
- LIPC (lipase C, hepatic type)
- LIPF (lipase F, gastric type)
- MTTP (microsomal triglyceride transfer protein)
- APOC3 (apolipoprotein C3)
- APOA1 (apolipoprotein A1)
- CEL (carboxyl ester lipase)

Link: http://www.hmdb.ca/metabolites/HMDB52733
